# protein folding chaperone

Organism: Schizosaccharomyces pombe
Source: Gene Ontology annotations
Aspect: molecular function
Evidence codes: EXP inferred from experiment; IBA biological aspect of ancestor; IEA electronic annotation; IGI genetic interaction; IPI physical interaction; ISM sequence model; ISO sequence orthology; ISS sequence or structural similarity; NAS non-traceable author statement; TAS traceable author statement

Binding to a protein or a protein-containing complex to assist the protein folding process.

Genes annotated directly (25):
- alp1 (tubulin-specific chaperone cofactor D Alp1): enables, EXP (has input nda3) PMID:9450991
- alp31 (tubulin-specific chaperone cofactor A Alp31): enables, IGI with nda3 (has input nda3; part of post-chaperonin tubulin folding pathway) PMID:10978278
- atp10 (F1-F0 ATPase assembly protein): enables, TAS PMID:17135288
- atp11 (F1-ATPase chaperone Atp11): enables, NAS (has input atp2)
- cbp4 (protein Cbp4): enables, NAS
- cdc123 (translation initiation factor eIF2 assembly protein): enables, TAS (has input tif213) PMID:35796993; ISS; IBA
- ceo5 (TTC27 family TPR repeat-containing protein): enables, ISO (has input eft201) PMID:41806041; ISO (has input eft202) PMID:41806041
- dss1 (proteasome regulatory particle lid subunit Dss1): enables, TAS PMID:26944332
- hgh1 (protein hgh1): enables, ISO (has input eft201); ISO (has input eft202)
- hsp10 (protein Hsp10): enables, IEA; ISO
- hsp20 (Hsp20 family protein): enables, EXP (happens during cellular response to heat; part of protein folding) PMID:18543332
- ins1 (INSIG domain protein): enables, ISO (has input hmg1; part of ergosterol biosynthetic process)
- mcp60 (protein Mcp60): enables, IPI with mtf1 (has input mtf1) PMID:23035257
- mzm1 (chaperone protein Mzm1): enables, ISO (has input rip1); IBA
- nas2 (26S proteasome regulatory particle assembly protein): enables, ISO; IBA
- nas6 (gankyrin): enables, NAS
- pac4 (proteasome assembly chaperone Pac4): enables, NAS
- pat10 (protein pat10): enables, IEA
- rng3 (UCS-domain protein Rng3): enables, EXP (has input myp2; part of 'de novo' cotranslational protein folding) PMID:19098712; EXP (has input myo1; part of 'de novo' cotranslational protein folding) PMID:19098712; EXP (has input myo51; part of 'de novo' cotranslational protein folding) PMID:19098712; EXP (has input myo52; part of 'de novo' cotranslational protein folding) PMID:19098712; 2 more
- shr3 (chaperone protein Shr3): enables, ISO PMID:37477900
- SPOM_SPBC2G5.01 (Ca(2+) binding protein): contributes to, IBA | enables, ISM
- SPOM_SPBC3E7.07C (ribosome-associated Tef1p biogenesis chaperone CHP1): enables, ISO (has input tef102; part of 'de novo' cotranslational protein folding); ISO (has input tef103; part of 'de novo' cotranslational protein folding); ISO (has input tef101; part of 'de novo' cotranslational protein folding); IBA
- SPOM_SPCC18.17C (proteasome non-ATPase regulatory subunit): enables, TAS PMID:19412159
- ump1 (proteasome maturation factor Ump1): enables, TAS PMID:39473973
- zpr1 (EF-1 alpha-binding zinc finger protein Zpr1): enables, ISS; ISO (has input tef102; part of 'de novo' protein folding) PMID:36630955; ISO (has input tef103; part of 'de novo' protein folding) PMID:36630955; ISO (has input tef101; part of 'de novo' protein folding) PMID:36630955

Genes annotated directly: enables, IBA (12):
pfd1 SPOM_SPCC63.13 ric8 bip1 cox19 sks2 ssz1 tim15 tsc1 ssa2 ssa1 ssc1

Further genes annotated to more specific terms (9):
cct1, cct2, cct3, cct4, cct5, cct6, cct7, cct8, hsp90

Identifier: GO:0044183
Synonyms: protein binding involved in protein folding
Parent terms: is a molecular_function
Child terms with annotated genes: ATP-dependent protein folding chaperone (11)
